Phenotype: abnormal fat pad morphology
Species: Mus musculus
Database: Mouse Genome Informatics, Mammalian Phenotype annotations of single-gene genotypes
Description: any structural anomaly of the encapsulated adipose tissue
Identifier: MP:0005334
Synonyms: abnormal fat body morphology
Parent terms: is a abnormal adipose tissue morphology
Child terms with annotated genes: abnormal abdominal fat pad morphology (246); abnormal interscapular fat pad morphology (26); abnormal mammary fat pad morphology (9); abnormal femoral fat pad morphology (1); abnormal total fat pad weight (32)

Genes whose perturbation gives this phenotype (35):
- Anxa1 (annexin A1): Anxa1<tm1Rjf>/Anxa1<tm1Rjf> PMID:16835395
- Bbs1 (Bardet-Biedl syndrome 1): Bbs1<tm1Vcs>/Bbs1<tm1Vcs> PMID:18032602
- Bscl2 (BSCL2 lipid droplet biogenesis associated, seipin): Bscl2<tm1.1Lchan>/Bscl2<tm1.1Lchan> PMID:22269949
- Bub1b (BUB1B, mitotic checkpoint serine/threonine kinase): Bub1b<tm2.1Jvd>/Bub1b<+> PMID:23300461
- C3ar1 (complement component 3a receptor 1): C3ar1<tm1Dgen>/C3ar1<tm1Dgen> PMID:19270708
- Ccdc3 (coiled-coil domain containing 3): Ccdc3<tm1Ish>/Ccdc3<tm1Ish> PMID:25605713
- Ccny (cyclin Y): Ccny<tm1.1Smoc>/Ccny<tm1.1Smoc> PMID:26161966
- Cd36 (CD36 molecule): Cd36<tm1Mfe>/Cd36<tm1Mfe> PMID:17440173
- Cideb (cell death-inducing DNA fragmentation factor, alpha subunit-like effector B): Cideb<tm1Pli>/Cideb<tm1Pli> PMID:17646209
- Cidec (cell death-inducing DFFA-like effector c): Cidec<tm1Pli>/Cidec<tm1Pli> PMID:18682832
- Dlk1 (delta like non-canonical Notch ligand 1): Dlk1<tm1Hsul>/Dlk1<tm1Hsul> PMID:12101250; Dlk1<tm1Hsul>/Dlk1<+> PMID:12101250
- Fmo5 (flavin containing monooxygenase 5): Fmo5<tm1Eshe>/Fmo5<tm1Eshe> PMID:26049045
- Gnas (GNAS complex locus): Gnas<tm3Kel>/Gnas<+> PMID:19136628
- Hrc (histidine rich calcium binding protein): Hrc<tm1Blk>/Hrc<tm1Blk> PMID:17030629
- Lactb2 (lactamase, beta 2): Lactb2<Tg(Igh-Meis1)2770Amb>/Lactb2<Tg(Igh-Meis1)2770Amb> PMID:12374767
- Ldlr (low density lipoprotein receptor): Ldlr<tm1Her>/Ldlr<tm1Her> PMID:17960025
- Lepr (leptin receptor): Lepr<tm2Mgmj>/Lepr<tm2Mgmj> PMID:17415414
- Lpin1 (lipin 1): Lpin1<fld>/Lpin1<fld> PMID:24634820
- Manf (mesencephalic astrocyte-derived neurotrophic factor): Manf<tm1a(KOMP)Wtsi>/Manf<tm1a(KOMP)Wtsi> PMID:24726366
- Mmp19 (matrix metallopeptidase 19): Mmp19<tm1Amp>/Mmp19<tm1Amp> PMID:15169894
- Mpg (N-methylpurine-DNA glycosylase): Mpg<tm1Rhe>/Mpg<tm1Rhe> PMID:11463841
- Npy4r (neuropeptide Y receptor Y4): Npy4r<tm1.1Hhz>/Npy4r<tm1.1Hhz> PMID:12000791
- Otp (orthopedia homeobox): Otp<M1H>/Otp<+> PMID:29107289
- Pik3r1 (phosphoinositide-3-kinase regulatory subunit 1): Pik3r1<tm1Khn>/Pik3r1<tm1Khn> PMID:14673165
- Plin1 (perilipin 1): Plin1<tm1Cdl>/Plin1<tm1Cdl> PMID:11371650
- Plscr1 (phospholipid scramblase 1): Plscr1<tm1Lex>/Plscr1<tm1Lex> PMID:15328404
- Pnrc2 (proline-rich nuclear receptor coactivator 2): Pnrc2<tm1Shch>/Pnrc2<tm1Shch> PMID:17971453
- Ptpn1 (protein tyrosine phosphatase, non-receptor type 1): Ptpn1<tm1Bbk>/Ptpn1<tm1Bbk> PMID:10891488
- Slc30a5 (solute carrier family 30 (zinc transporter), member 5): Slc30a5<tm1Ynak>/Slc30a5<tm1Ynak> PMID:12095919
- Stat5a (signal transducer and activator of transcription 5A): Stat5a<tm1Jni>/Stat5a<tm1Jni> PMID:9630227
- Stat5b (signal transducer and activator of transcription 5B): Stat5b<tm1Jni>/Stat5b<tm1Jni> PMID:9630227
- Tgfbr2 (transforming growth factor, beta receptor II): Tgfbr2<tm1Dgen>/Tgfbr2<+> PMID:19270708
- Tnf (tumor necrosis factor): Tnf<tm1Gkl>/Tnf<tm1Gkl> PMID:9287059
- Traj18 (T cell receptor alpha joining 18): Traj18<em1Hwata>/Traj18<em1Hwata> PMID:28986544
- Unc5c (unc-5 netrin receptor C): Unc5c<rcmTg(Tert)5Hwl>/Unc5c<rcmTg(Tert)5Hwl> PMID:14562603

Further genes annotated to more specific terms (264):
a, Abhd11, Ace, Acer1, Acot13, Actb, Ad, Adig, Adipoq, Adipor2, Adrb2, Adrb3, Adrm1, Agpat1, Agpat2, Agr2, Agt, Agtr2, Agtrap, Aida, Akr1b7, Alkal2, Alkbh7, Alox5, Angptl3,
Ank2, Ap1s2, Apoe, Apol6, Aqp7, Arrdc3, Arv1, Asah1, Asap1, Atf4, Atp5if1, Atp6ap2, Atxn2, Bag3, Bbs12, Bbs2, Bcat2, Bmal1, Brd2, Brs3, C1ql4, C1qtnf1, C1qtnf2, Cav1, Cbl,
Ccdc92, Ccl2, Cdkal1, Cdkn1a, Cdkn1b, Cdkn1c, Ceacam2, Cebpa, Cebpb, Cebpd, Chaserr, Chrm3, Clcn3, Clec2h, Coprs, Crbn, Csf2, Cspg4, Cyp19a1, Cyp4x1, Cyth3, Dgat1, Dhcr24, Dmd, Dnm3os,
Dok1, Drd2, Dusp1, Edar, Ehd2, Eif3m, Eif4ebp1, Eif4h, Esr1, Esrra, Fabp2, Ffar3, Fgf10, Fgf21, Fhip2b, Foxp2, Fshr, Fstl3, Fto, G0s2, Gcgr, Gdf15, Gfra2, Ghr, Gng3,
Gpam, Gpat3, Gpd2, Gpr12, Gpr61, Gt(ROSA)26Sor, Hdc, Hif1an, Hint2, Hsd11b1, Htr2c, Iah1, Id2, Il18, Il1r1, Insig1, Itprid2, Jund, Kbtbd2, Kcnj11, Kdm3a, Klf3, Kmt2b, Lep, Leprot,
Lgals12, Lgr4, Lhcgr, Lipa, Lipe, Lmna, Lncenc1, Lpin2, Lpl, Maf1, Map3k14, Mapk8, Mbd5, Mc4r, Mecp2, Mfap2, Mlxipl, Mpzl3, Mss51, Mstn, Mtfmt, Nbea, Ncoa3, Ncor1, Ncor2,
Net1, Nos3, Npc1, Npffr2, Npr3, Npy, Npy1r, Npy2r, Npy5r, Npy6r, Nr1h4, Nr2c2, Ntrk2, Nucks1, Oca2, Oma1, Opa3, Or4m1, Osmr, Pck1, Pcsk1, Pde10a, Pde3b, Pgf, Phf2,
Pik3c2g, Pitpna, Pla2g1b, Plaat3, Plekhn1, Plin2, Plin3, Plscr3, Plvap, Pnpla2, Pomc, Pon3, Ppara, Ppard, Pparg, Ppargc1a, Ppargc1b, Ppp1r3g, Prcp, Prdx3, Prdx5, Prkab1, Prlh, Prlr, Prmt7,
Prox1, Prxl2a, Psip1, Ptgs2, Ptpn11, Pttg1, Pyy, Rapgef3, Rbl1, Rbm38, Rcan2, Rdh1, Retnlb, Retsat, Rln3, Rmi1, Rps6kb1, Rps9, Rxfp4, Samd4, Sat1, Selenom, Serpina12, Serpina3c, Serpine1,
Sertad2, Sgms2, Sh3pxd2b, Sik3, Sirt1, Sirt7, Slc27a5, Slc2a4, Slc5a10, Sln, Slurp2, Socs2, Sprtn, Sra1, Taf7l, Tbc1d4, Terf2ip, Thra, Tlr2, Tlr4, Tlr5, Tmem18, Tnks, Tnn, Trib1,
Trp53inp1, Trpv1, Tsn, Twist2, Ucp3, Vcpip1, Vgf, Vldlr, Wdr13, Wrn, Zeb1, Zfp217, Zfp467, Zg16
